system development
Xenopus laevis, Gene Ontology annotations

The process whose specific outcome is the progression of an organismal system over time, from its formation to the mature structure. A system is a regularly interacting or interdependent group of organs or tissues that work together to carry out a given biological process.

Identifier: GO:0048731
Parent terms: is a anatomical structure development; part of multicellular organism development
Child terms with annotated genes: skeletal system development (35); urogenital system development (2); vasculature development (37); immune system development (19); nervous system development (325); central nervous system development (108); peripheral nervous system development (1); limbic system development (2); preganglionic parasympathetic fiber development (3); endocrine system development (12); exocrine system development (1); autonomic nervous system development (13); enteric nervous system development (9); sympathetic nervous system development (2); parasympathetic nervous system development (4); sensory system development (59); digestive system development (20); pharyngeal system development (1); respiratory system development (5); hepaticobiliary system development (8); reproductive system development (7); renal system development (56); circulatory system development (91)
Aspect: biological process
Further genes annotated only to more specific terms: 487
Evidence codes: IEA electronic annotation

Genes annotated directly: acts upstream of or within, IEA (134):
actl6a.L, actl6a.S, acvr1.L, acvr1.S, artn.L, artn.S, atoh1.L, atoh1.S, atoh7.L, atoh7.S, bmp4.L, bmp4.S, cd44.L, cd44.S, chrd.L, chrd.S, dhh.L, dmrt1.L, dmrt1.S, dmrt2.L, dmrt2.S, dmrt3.L, dmrt3.S, dmrta1.L, dmrta1.S,
dmrta2.L, dmrta2.S, egr3.L, egr3.S, ephb1.L, ephb1.S, fbn1.L, fbn1.S, fbn2.L, fbn3.L, foxe1.L, foxe1.S, foxe3.L, foxe3.S, foxf1.L, foxf1.S, foxf2.S, fzd5.L, fzd5.S, hes5.10.L, hes5.10.S, hes5.2.L, hes5.2.S, hes5.3.L, hes5.3.S,
hes5.4.L, hes5.4.S, hes5.5.L, hes5.5.S, hes5.6.L, hes5.6.S, hes5.7.L, hes5.7.S, hes5.8.L, hes5.8.S, hes5.9.L, hes5.9.S, hes5.L, hes5.S, hnf1b.L, hnf1b.S, ihh.L, ihh.S, inhba.L, inhba.S, insm1.L, insm1.S, itf54.L, itf54.S, jarid2.L,
jarid2.S, kif26a.L, kif26a.S, kif26b.S, lama5.L, lhx1.L, lhx1.S, LOC108705066, lrp4.L, lrp4.S, lrp5.L, megf8.L, megf8.S, mia3.L, mia3.S, mkks.L, naglu.L, ntrk3.L, nup133.L, pax2.L, pax5.L, pax5.S, pax8.L, pax8.S, pitx2.S,
plxnd1.L, plxnd1.S, pxdn.L, pxdn.S, rab23.S, rasa1.L, rasa1.S, sall2.S, scn5a.L, scn5a.S, sema3c.L, sema3c.S, sema3f.L, sema3f.S, sema4d.L, sim1.L, sim1.S, sim2.L, sim2.S, sox17a.L, sox17a.S, sox18.L, sox18.S, sox7.L, sox7.S,
ube3a.L, ube3a.S, wnt2.L, wnt2b.L, wnt3a.L, wnt7a.S, wnt7b.L, wnt7b.S, wnt7c.L
